Organism: Homo sapiens
Source: ChEA3 tissue library, ovary
Content: genes co-expressed with the factor in samples of this tissue

Co-expressed genes (300):
ZNF286A, PPIL4, NRBF2, METTL5, TRNT1, WASHC3, NDUFAF4, GIN1, MRPL32, YIPF5, METTL18, ANKRD13C, TRIM13, SETD4, AGR3, DEMA1, RBM11, BROX, KLHL20, EEF1A1P22, GAPDHP40, USPL1, COQ10B, ABI1, TTC29,
TMEM60, ZWILCH, RNF8, EEF2KMT, AMN1, APOOL, JKAMP, TBK1, LNX1, BOLA3, ZMYM5, CALML4, CD69, ZNF326, RPS8P3, ELF1, SRFBP1, MTPAP, C1orf52, SELENOK, DENND2D, CTD-3035D6.1, MRPL39, EEF1A1P15, MYCT1,
NOL10, ADAM21P1, MTIF3, PSME2, RPS20P24, RP11-500M8.7, DOCK11P1, RPS27AP2, PRXL2C, FKBP14, DDX31, DPH3P2, SMIM7, AC004893.10, HSP90AB3P, NANOGNBP3, EXOSC8, RPL3P7, RP11-234B24.6, ZNF807P, RP11-506B6.7, DHX9P1, RP5-827C21.1, TAX1BP1, CYP7B1,
RP11-288G3.3, PGGT1B, ING3, NPIPA5, C6orf62, OR52X1P, NT5C3A, PIAS1, RAMAC, IL1RN, CHEK1, SPDYE9, DCP1A, NPIPA8, TRAF6, MTND6P3, CLDND1, NFKBIZ, CCL20, CDC26, OBI1, RND3, MRPL45, PECR, GLRA3,
NPM1P26, PAIP1P1, RHBDD1, GS1-44D20.1, SDCBP, MMADHC, KHDRBS3, RP11-578F21.3, NUFIP1, DNAJA1, LRRCC1, PABPC1L2B, PDCD10, H3-3B, ARF4, DERA, SFXN4, RP11-388M20.7, AC008746.5, RP11-274J7.3, PARD6B, BCL10, DDX47, RP4-575N6.2, GAB3,
B3GNT7, NGDN, TMEM186, SPDYE11, LMBRD1, KCNQ5, SCOC, PRPF38A, ATP6V1G1, ZBTB43, RPL13P4, THAP5, ACP1, RPS6P25, PLAUR, RP11-211N8.3, FTH1P23, LRIF1, RPF2, COPS2, NPAT, IFT22, RP11-293A21.2, RP11-416N13.1, ZNF143,
NMI, RBMXL1, LAMTOR3, TANK, RALGAPA1P1, RPL7, PDE4DIPP4, SLC35G4, KRT2, MAP3K8, SH2D1B, TXNDC9, SDF2, CTD-2014B16.2, MGST2, R3HCC1L, GNL2, IFI27, PAN3, TCEAL8, FEM1AP4, CEBPZ, APOBEC3A, COA6, EEF1E1,
CTD-2540L5.9, CTD-2021K4.1, BOLA2, UBA3, IFITM1, TM2D1, CNOT4, MRPL36, GDF9, KLF10, RP11-638I2.10, ABRACL, ANKRD26, SETP4, PMAIP1, NDUFC1, BBOF1, SNX18P3, LSM6, HIBCH, MIER1, CLPX, CAPZA1, PDSS2, SLC31A2,
TUBGCP5, HBS1L, OCIAD2, PSME2P2, PGAM4, ARL6IP5, DHRS7B, NOL12, SBDSP1, YPEL5, ZNF165, TADA1, FANCE, CWC22, SRP19, YAE1, NOL8, TPST1, HNRNPA1P14, P2RX3, FAM32A, FOXN2, SUCLA2, B2M, LRRC38,
PTS, DUSP11, DAD1, EEF1A1P29, EIF4E, MRPL13, ZBTB35, ALG13, CGRRF1, EEF1AKMT1, MTND2P12, TMEM50B, GTF3C2, RNF6, SP110, FAM204A, SEC23B, PAK1IP1, RIOX2, PDCL3, DUSP10, EFNA1, FXYD4, COPB1, ZDHHC6,
IQCK, WDR75, TFB2M, RBX1, RAP2B, POLR1C, PTER, SDHAF3, GSKIP, RP11-38C17.1, UBE2B, FASTKD2, PNRC2, SBDS, IFTAP, ZNF35, CD58, NME6, RAB5A, MAK, WDR20, TRAPPC13, ATXN1, CRLF2, TTC32,
SRSF10, ZNF184, DGUOK, GAPDHP46, RP11-16E23.4, SKP1, NAMPTP1, PPID, MTCO3P22, C1D, RP11-745O10.4, AZI2, ZNF473, CFAP36, CPSF3, SLC52A3, FABP3, FDPSP7, CCDC18, MRPL50, RWDD2B, CDK7, MRPS10, KAT2A, ZNF577

Transcription factor: ZNF267 (zinc finger protein 267)
